Organism: Mus musculus
Source: Alliance of Genome Resources disease annotations
Evidence codes: IEA electronic annotation

Associated genes (5):
- Serpina1a (serine (or cysteine) peptidase inhibitor, clade A, member 1A): implicated via orthology, IEA based on SERPINA1 (Hsa)
- Serpina1c (serine (or cysteine) peptidase inhibitor, clade A, member 1C): implicated via orthology, IEA based on SERPINA1 (Hsa)
- Serpina1b (serine (or cysteine) preptidase inhibitor, clade A, member 1B): implicated via orthology, IEA based on SERPINA1 (Hsa)
- Serpina1e (serine (or cysteine) peptidase inhibitor, clade A, member 1E): implicated via orthology, IEA based on SERPINA1 (Hsa)
- Serpina1d (serine (or cysteine) peptidase inhibitor, clade A, member 1D): implicated via orthology, IEA based on SERPINA1 (Hsa)

Disease: chemical colitis
A colitis caused_by introduction of various chemicals.
Identifier: DOID:0060186
Parent terms: is a colitis
